# mesenchymal to epithelial transition involved in metanephric renal vesicle formation

Organism: Macaca mulatta
Source: Gene Ontology annotations
Aspect: biological process
Evidence codes: IEA electronic annotation

A transition where a mesenchymal cell establishes apical/basolateral polarity,forms intercellular adhesive junctions, synthesizes basement membrane components and becomes an epithelial cell that will contribute to the shaping of the metanephric renal vesicle.

Genes annotated directly (1):
- SMO (smoothened, frizzled class receptor): involved in, IEA

Identifier: GO:0072285
Parent terms: is a mesenchymal to epithelial transition involved in metanephros morphogenesis; part of metanephric renal vesicle formation
